protein insertion into membrane
Schizosaccharomyces pombe, Gene Ontology annotations

The process that results in the incorporation of a protein into a biological membrane. Incorporation in this context means having some part or covalently attached group that is inserted into the the hydrophobic region of one or both bilayers.

Identifier: GO:0051205
Synonyms: integral membrane protein localization; integral membrane protein positioning; membrane protein localization; membrane protein positioning; protein-membrane insertion
Parent terms: is a establishment of protein localization to membrane; part of intracellular protein localization; part of membrane organization
Child terms with annotated genes: protein insertion into ER membrane (24); protein insertion into mitochondrial membrane (23)
Aspect: biological process
Evidence codes: IEA electronic annotation

Genes annotated directly (1):
- cox18 (protein Cox18): involved in, IEA

Further genes annotated to more specific terms (46):
- bcs1 (iron-sulfur protein assembly ATPase)
- emc1 (protein Emc1)
- emc10 (protein Emc10)
- emc3 (protein Emc3)
- emc4 (chaperone EMC4)
- emc5 (protein Emc5)
- emc6 (protein Emc6)
- emc7 (protein Emc7)
- get1 (GET complex subunit Get1)
- get2 (GET complex subunit Get2)
- get3 (GET complex ATPase subunit Get3)
- get4 (protein Get4)
- mba1 (respiratory complex assembly protein)
- mdm10 (Mdm10/Mdm12/Mmm1 complex subunit Mdm10)
- mdm12 (ERMES complex subunit MDM12)
- mim1 (MIM complex subunit Mim1)
- mim2 (protein mim2)
- mmm1 (ERMES complex subunit Mmm1)
- mtx1 (metaxin 1)
- mtx2 (metaxin 1)
- oca3 (TPR repeat-containing protein Oca3)
- oxa101 (translocase Oxa101)
- oxa102 (translocase Oxa101)
- pat10 (protein pat10)
- sam50 (sorting and assembly machinery complex subunit Sam50)
- sbh1 (translocon beta subunit Sbh1)
- sec61 (translocon alpha subunit Sec61)
- sec6102 (translocon subunit Sec61-like protein)
- sgt2 (SGT2 family TPR repeat-containing protein)
- shr3 (chaperone protein Shr3)
- snd2 (ENV10 family protein)
- snd301 (pho88 family protein)
- snd302 (pho88 family protein)
- SPOM_SPAC4H3.01 (DNAJ domain-containing protein type Caj1/Djp1)
- SPOM_SPBC2G5.01 (Ca(2+) binding protein)
- SPOM_SPBC3E7.11C (DNAJ domain-containing protein type Caj1/Djp1)
- SPOM_SPBP4H10.12 (protein with a role in ER insertion of tail-anchored membrane proteins)
- sss1 (translocon gamma subunit Sss1)
- tim10 (Tim9-Tim10 complex subunit Tim10)
- tim9 (Tim9-Tim10 complex subunit Tim9)
- tom20 (TOM complex subunit Tom20)
- tom40 (TOM complex subunit Tom40)
- tom5 (TOM complex subunit Tom5)
- tom6 (uncharacterized protein)
- tom7 (mitochondrial TOM complex subunit Tom7)
- tom70 (TOM complex subunit Tom70)
